polycystic kidney disease 8
Drosophila melanogaster, Alliance of Genome Resources disease annotations

An autosomal dominant polycystic kidney disease that is characterized by enlarged kidneys, arterial hypertension, and kidney failure and that has material basis in heterozygous mutation in the NEK8 gene on chromosome 17q11.

Identifier: DOID:0051081
Synonyms: PKD8
Parent terms: is a autosomal dominant polycystic kidney disease
Evidence codes: IEA electronic annotation

Associated genes (1):
- niki (nimA-like kinase): implicated via orthology, IEA based on NEK8 (Hsa)
